# LINC00964

Organism: Homo sapiens
Source: Enrichr library lncHUB lncRNA Co-Expression
Set type: genes whose expression correlates most with the named gene across public RNA-seq samples
Resource: https://amp.pharm.mssm.edu/lnchub/

Genes (100):
PGM3 ACAD8 GLB1L3 ANO7 HEBP2 PABPC1L2B YIPF1 HOXB13 PPP3CA CPNE4 MESP1 CWH43 PLPP6 PNPLA7 PSMG4 SORD MIOS ARFGAP3 LRRC26 RAB3D STYK1 DHRS7 SLC30A4 TESK2 SLC22A23
ALDH1A3 TRPV6 PHLDB3 PRAC2 C1orf116 FAM3B POTEH CPLX3 PDE9A ACP3 DMXL1 MBOAT2 KLK4 C19orf48P SPDEF TMEM134 TMEM254 RFPL2 LMAN1L RABEP2 CREB3L4 NCAPD3 NIPAL2 GK5 TRPM4
RWDD2A PAK1IP1 CTNNBIP1 ABCC4 TXNDC16 KMT5A POTEM ARHGAP6 ADRB1 CHRNA2 ACACA PRAC1 PABPC1L2A RCAN3 HOMER2 PICK1 SYTL1 SLC45A3 GRHL2 ARHGEF37 TRPM8 FAAH SGSM3 ATP2C1 AGTRAP
POTEG RAB3B NAAA NWD1 FABP5 TUT7 TMEM79 BAIAP2 ELK4 CHRM1 ZNF589 GLB1L2 ZNF761 ZNF613 IQANK1 STEAP2 ZNF350 CAMKK2 NKX3-1 TMPRSS2 ADRB2 RDH11 TTC6 STEAP1 KLK3
